Disease: ataxia-telangiectasia-like disorder 2
Species: Caenorhabditis elegans
Database: Alliance of Genome Resources disease annotations
Description: An autosomal recessive cerebellar ataxia that is characterized by developmental delay, ataxia, and sensorineural hearing loss and that has material basis in homozygous mutation in the PCNA gene on chromosome 20p12.
Identifier: DOID:0081385
Synonyms: ATLD2; PCNA-related condition; PCNA-related progressive neurodegenerative photosensitivity syndrome
Parent terms: is a Ataxia Telangiectasia Like Disorder
Evidence codes: IEA electronic annotation

Associated genes (1):
- pcn-1 (Proliferating cell nuclear antigen): implicated via orthology, IEA based on PCNA (Hsa)
